# Inhibitory neuron progenitor cell, Embryo

Organism: Mus musculus
Source: CellMarker 2.0
Tissue: Embryo
Condition: normal

Marker genes (2):
- Pax2 (paired box 2): experiment (PMID 30787437)
- Slc6a5 (solute carrier family 6 (neurotransmitter transporter, glycine), member 5): experiment (PMID 30787437)

Papers: The single-cell transcriptional landscape of mammalian organogenesis. Nature 2019 (PMID 30787437)
